NEIL3 (Homo sapiens): relations recorded in MSigDB transcription factor motif sets

NEIL3 has its expression controlled by FOXA1; FOXF2; FOXJ2; FOXL1; MEF2A; POU2F1; POU3F2; SP1.